Set: HHF1
Organism: Saccharomyces cerevisiae
Source: Enrichr library PPI Hub Proteins
Set type: proteins that physically interact with the named protein or belong to its complex
Resource: http://amp.pharm.mssm.edu/X2K

Genes (305):
FUR4, SAC1, RPL7B, TAF12, KRE33, VMA2, SET2, NAP1, GCD11, ABF1, RPL15A, RSC3, APA1, SWC4, MCM2, RPL4A, FHL1, CPA2, ORC2, RRP42, RPL7A, VTH2, USO1, IOC3, TSC11,
IPI3, TRA1, RAP1, TAF1, RAD16, POB3, HTB2, ITC1, ERD2, INO80, IFA38, HHF1, KAP123, ACT1, IOC2, RSC4, TAF5, SSA1, HHT1, TAF10, RPL4B, MSB1, CBF2, ORC6, AZF1,
YHP1, LYS12, VID24, HTA2, ECO1, RPC19, HIF1, HOS2, HDA1, RPS0A, YTA7, MDJ1, SGD1, GLC7, CTK1, GCN5, HMO1, MAC1, PFK1, PHB2, SWI6, FPR3, RSC30, MCM5, TEC1,
YNK1, UTP9, RCO1, DPB4, PRP28, CKA2, HAT1, HHO1, CKA1, YBP1, SIR2, CHS2, PEP1, RFX1, RPS11A, RTT106, NET1, RPL20A, GLY1, IML1, SET6, HOS3, PSH1, SSB2, SSB1,
RPS5, SPT16, SPT5, MCM3, ESS1, NHP10, ASE1, GIS1, SNF5, OTU1, CDC14, GCN1, HAP2, RPC40, CPA1, MCM7, TAF6, SYS1, SLX5, IES3, EPL1, AFT1, EFT1, BRE1, SEC23,
ICE2, DYN1, HSP78, NMD5, SEN15, MUM2, CNM67, FPR4, RSC1, AAP1, KRI1, ASF1, TIF4632, GLC3, ORC4, CAB3, LIP2, RPL30, RSC8, SNF6, DED1, RPS9B, FUN12, PMP1, TSC13,
SSA2, YOX1, SWD2, DOA4, HAT2, MCM4, VIP1, RPL13B, RSC6, SWR1, CHD1, RPS4A, SWI3, UTP7, HTB1, PSA1, RPL16A, BDF2, ECM5, MUS81, SPT10, REA1, CKB2, MAE1, HSP104,
ESA1, HSM3, ARP7, HIR2, GLT1, RPL10, COQ4, PUF6, EAF3, AEP1, PWP2, DED81, SBP1, TEL1, YHI9, MBP1, MIS1, SFP1, SFB2, PRS3, RPA2, RPS3, RPL18A, POR1, ARP8,
UBP3, RPS9A, MSN2, SPT15, TAF4, DLS1, RPL5, RPS8A, IRC20, ISW1, EAF1, IMD3, SAM1, PTP3, URA2, MCM6, SIN3, RPP0, STH1, YDJ1, HIR1, REP1, ARP4, RLF2, BDF1,
SMC6, MOT1, IMD2, MSN4, RSC58, ORC1, HTZ1, BUD20, RPL38, ISW2, SCJ1, SPT6, POL5, STU2, SGF73, SEC16, HTA1, REB1, TUB2, ARP9, IXR1, PRO1, INO4, PSE1, RVB1,
FPR2, LGE1, RSC2, TIF4631, CEG1, YKE2, CDC55, SIR3, TEA1, SET1, SWI4, FKH1, HRR25, CCH1, DOT1, JJJ2, RPS10A, CKB1, ESF1, PAB1, MHR1, RSC9, TCP1, HIR3, LCD1,
HTL1, SPC24, ERP1, VPS75, SSC1, RNA14, SMC3, SET5, NPL6, CPR1, NOP13, RSA3, SPP381, SAS3, SCS3, CCT2, ICL1, RVB2, SET3, DBP6, SSE1, DIS3, PSD2, UTP20, MCM1,
ABF2, SLX9, MOT3, BRE5, CDC45
